GO Molecular Function Annotations 2015
Organism: Homo sapiens
Source: Harmonizome

FLAD1 (fmn adenylyltransferase activity; Catalysis of the reaction: ATP + FMN = diphosphate + FAD. (Gene Ontology, GO_0003919))
CYP27A1, CYP2R1, CYP3A4 (vitamin d 25-hydroxylase activity; Catalysis of the hydroxylation of C-25 of any form of vitamin D. (Gene Ontology, GO_0070643))
GART (phosphoribosylamine-glycine ligase activity; Catalysis of the reaction: 5-phospho-D-ribosylamine + ATP + glycine = N(1)-(5-phospho-D-ribosyl)glycinamide + ADP + 2 H(+) + phosphate. (Gene Ontology, GO_0004637))
MIF (phenylpyruvate tautomerase activity; Catalysis of the reaction: keto-phenylpyruvate = enol-phenylpyruvate. (Gene Ontology, GO_0050178))
DLG4 (p2y1 nucleotide receptor binding; Interacting selectively and non-covalently with a P2Y1 nucleotide receptor. (Gene Ontology, GO_0031812))
DALRD3, RARS1, RARS2 (arginine-trna ligase activity; Catalysis of the reaction: ATP + L-arginine + tRNA(Arg) = AMP + diphosphate + L-arginyl-tRNA(Arg). (Gene Ontology, GO_0004814))
AKR1C1, AKR1C2, AKR1C3 (phenanthrene 9,10-monooxygenase activity; Catalysis of the reaction: phenanthrene + O2 + NADH + H+ = H2O + NAD+ + phenanthrene-9,10-oxide. (Gene Ontology, GO_0018636))
TBXAS1 (thromboxane-a synthase activity; Catalysis of the reaction: prostaglandin H(2) = thromboxane A(2). (Gene Ontology, GO_0004796))
GALK1, GALK2 (galactokinase activity; Catalysis of the reaction: D-galactose + ATP = alpha-D-galactose 1-phosphate + ADP + 2 H(+). (Gene Ontology, GO_0004335))
PRDM9 (recombination hotspot binding; Interacting selectively and non-covalently with a region in a genome which promotes recombination. (Gene Ontology, GO_0010844))
P4HA1, P4HA2, P4HA3, P4HB (procollagen-proline 4-dioxygenase activity; Catalysis of the reaction: procollagen L-proline + 2-oxoglutarate + O2 = procollagen trans-4-hydroxy-L-proline + succinate + CO2. (Gene Ontology, GO_0004656))
AS3MT (arsenite methyltransferase activity; Catalysis of the reaction: S-adenosyl-L-methionine + arsenite = S-adenosyl-L-homocysteine + methylarsonate. (Gene Ontology, GO_0030791))
GLUD1, GLUD2, UBR1, UBR2 (leucine binding; Interacting selectively and non-covalently with 2-amino-4-methylpentanoic acid. (Gene Ontology, GO_0070728))
GNPAT (glycerone-phosphate o-acyltransferase activity; Catalysis of the reaction: acyl-CoA + glycerone phosphate = 1-acylglycerone 3-phosphate + CoA. (Gene Ontology, GO_0016287))
NUDT1, NUDT15 (8-oxo-7,8-dihydroguanosine triphosphate pyrophosphatase activity; Catalysis of the reaction: 8-oxo-7,8-dihydroguanosine triphosphate = 8-oxo-7,8-dihydroguanosine phosphate + diphosphate. 8-oxo-7,8-dihydroguanosine triphosphate (8-oxo-GTP) is the oxidised form of the free guanine nucleotide and can act as a potent mutagenic substrate for transcription. (Gene Ontology, GO_0008413))
BAAT (long-chain acyl-coa hydrolase activity; Catalysis of the reaction: H2O + a long-chain acyl-CoA = a long-chain carboxylate + CoA. A long chain is a chain of greater than 12 carbons in length. (Gene Ontology, GO_0052816))
CDIPT (cdp-diacylglycerol-inositol 3-phosphatidyltransferase activity; Catalysis of the reaction: myo-inositol + CDP-diacylglycerol = 1-phosphatidyl-1D-myo-inositol + CMP + H(+). (Gene Ontology, GO_0003881))
AHCY, AHCYL1, AHCYL2 (trialkylsulfonium hydrolase activity; Catalysis of the hydrolysis of a thioether bond, -S-. (Gene Ontology, GO_0016802))
NDEL1 (oligopeptidase activity; Catalysis of the hydrolysis of a peptide bond in an oligopeptide, i.e. a molecule containing a small number (2 to 20) of amino acid residues connected by peptide bonds. (Gene Ontology, GO_0070012))
NFS1 (cysteine desulfurase activity; Catalysis of the reaction: L-cysteine + [enzyme]-cysteine = L-alanine + [enzyme]-S-sulfanylcysteine. (Gene Ontology, GO_0031071))
SULT1E1 (estrone sulfotransferase activity; Catalysis of the reaction: 3'-phosphoadenosine 5'-phosphosulfate + estrone = adenosine 3',5'-bisphosphate + estrone 3-sulfate. (Gene Ontology, GO_0004304))
CYP1A1, CYP24A1, CYP3A4 (vitamin d 24-hydroxylase activity; Catalysis of the hydroxylation of C-24 of any form of vitamin D. (Gene Ontology, GO_0070576))
LIAS (lipoate synthase activity; Catalysis of the reaction: protein N6-(octanoyl)lysine + 2 sulfur + 2 S-adenosyl-L-methionine = protein N6-(lipoyl)lysine + 2 L-methionine + 2 5'-deoxyadenosyl. (Gene Ontology, GO_0016992))
CR1 (complement component c3b binding; Interacting selectively and non-covalently with the C3b product of the complement cascade. (Gene Ontology, GO_0001851))
MDH1, ME1, ME2, ME3 (malic enzyme activity; Catalysis of the oxidative decarboxylation of malate with the concomitant production of pyruvate. (Gene Ontology, GO_0004470))
OPRL1 (nociceptin receptor activity; Combining with the peptide nociceptin, and transmitting the signal across the membrane by activating an associated G-protein. (Gene Ontology, GO_0001626))
CYP17A1 (17-alpha-hydroxyprogesterone aldolase activity; Catalysis of the reaction: 17-alpha-hydroxyprogesterone = acetaldehyde + 4-androstene-3,17-dione. (Gene Ontology, GO_0047442))
AS3MT (methylarsonite methyltransferase activity; Catalysis of the reaction: S-adenosyl-L-methionine + methylarsonite = S-adenosyl-L-homocysteine + dimethylarsinate. (Gene Ontology, GO_0030792))
GLUL, LGSN (glutamate-ammonia ligase activity; Catalysis of the reaction: L-glutamate + ATP + NH(4)(+) = L-glutamine + ADP + 2 H(+) + phosphate. (Gene Ontology, GO_0004356))
CEPT1, SELENOI, PIGF (ethanolaminephosphotransferase activity; Catalysis of the reaction: CDP-ethanolamine + 1,2-diacylglycerol = CMP + a phosphatidylethanolamine. (Gene Ontology, GO_0004307))
